Organism: Homo sapiens
Source: Enrichr library BioPlex 2017
Set type: proteins that physically interact with the named protein or belong to its complex
Resource: http://bioplex.hms.harvard.edu/

Genes (21):
TBC1D22A, DCAF11, CSNK1E, ARMC6, ASH2L, TUBB, SMAP1, TRIM44, CDH5, KLHL22, MICU1, SLC39A12, PON1, ACOX3, ATG7, SLC1A1, SPACA1, CPLX4, GAPVD1, BPNT1, RANBP6

Gene set: EFHA1
